Gene list: PMC9941420-mmc1.docx-3-ZNF704 ZNF704
Species: Homo sapiens
Database: Enrichr library Rummagene transcription factors
Study: PMC9941420
Set type: gene sets mined from supplementary tables of open-access papers
Resource: https://rummagene.com/

Genes (45):
- ABCB5 (ATP binding cassette subfamily B member 5)
- ACP5 (acid phosphatase 5, tartrate resistant)
- ADGRD1 (adhesion G protein-coupled receptor D1)
- ANGPTL7 (angiopoietin like 7)
- APOE (apolipoprotein E)
- BHLHE22 (basic helix-loop-helix family member e22)
- BST2 (bone marrow stromal cell antigen 2)
- C4A (complement C4A (Chido/Rodgers blood group))
- C4B (complement C4B (Chido/Rodgers blood group))
- C4B_2 (complement component 4B (Chido/Rodgers blood group), copy 2)
- CARMIL3 (capping protein regulator and myosin 1 linker 3)
- CCL5 (C-C motif chemokine ligand 5)
- CTSH (cathepsin H)
- CX3CL1 (C-X3-C motif chemokine ligand 1)
- CXCL12 (C-X-C motif chemokine ligand 12)
- CXCL13 (C-X-C motif chemokine ligand 13)
- EGFL6 (EGF like domain multiple 6)
- FCAMR (Fc alpha and mu receptor)
- HAVCR2 (hepatitis A virus cellular receptor 2)
- HOPX (HOP homeobox)
- IGSF10 (immunoglobulin superfamily member 10)
- IP6K3 (inositol hexakisphosphate kinase 3)
- KIAA1755 (KIAA1755)
- LGI2 (leucine rich repeat LGI family member 2)
- LRRC17 (leucine rich repeat containing 17)
- LRRC55 (leucine rich repeat containing 55)
- LTF (lactotransferrin)
- LYPD1 (LY6/PLAUR domain containing 1)
- MGAT4C (MGAT4 family member C)
- OAS1 (2'-5'-oligoadenylate synthetase 1)
- OAS3 (2'-5'-oligoadenylate synthetase 3)
- OXTR (oxytocin receptor)
- PLA1A (phospholipase A1 member A)
- PODN (podocan)
- PTGDS (prostaglandin D2 synthase)
- RASL12 (RAS like family 12)
- SAA1 (serum amyloid A1)
- SAA2 (serum amyloid A2)
- SLC1A7 (solute carrier family 1 member 7)
- SNCAIP (synuclein alpha interacting protein)
- SOD3 (superoxide dismutase 3)
- TDO2 (tryptophan 2,3-dioxygenase)
- TSPAN18 (tetraspanin 18)
- VASH2 (vasohibin 2)
- VEGFD (vascular endothelial growth factor D)
